Organism: Bos taurus
Source: Gene Ontology annotations
Aspect: molecular function
Evidence codes: IEA electronic annotation

Genes annotated directly (1):
- B3GALT1 (beta-1,3-galactosyltransferase 1): enables, IEA

GO term: N-acetyl-beta-D-glucosaminide beta-(1,3)-galactosyltransferase activity
Catalysis of the reaction: an N-acetyl-beta-D-glucosaminyl derivative + UDP-alpha-D-galactose = a beta-D-galactosyl-(1->3)-N-acetyl-beta-D-glucosaminyl derivative + H+ + UDP.
Identifier: GO:0008499
Synonyms: UDP-Gal:beta-GlcNAc beta-1,3-galactosyltransferase activity; UDP-galactose beta-N-acetylglucosamine beta-1,3-galactosyltransferase activity; UDP-galactose:beta-N-acetylglucosamine beta-1,3-galactosyltransferase activity
Parent terms: is a UDP-galactosyltransferase activity; is a beta-1,3-galactosyltransferase activity
